# 3-oxoacyl-[acyl-carrier-protein] reductase (NADPH) activity

Organism: Schizosaccharomyces pombe
Source: Gene Ontology annotations
Aspect: molecular function
Evidence codes: IEA electronic annotation; ISO sequence orthology

Catalysis of the reaction: (3R)-3-hydroxyacyl-[acyl-carrier protein] + NADP+ = 3-oxoacyl-[acyl-carrier protein] + NADPH + H+.

Genes annotated directly (2):
- oar2 (3-oxoacyl-): enables, IEA; ISO
- fas2 (fatty acid synthase alpha subunit Fas2): enables, IEA; ISO

Identifier: GO:0004316
Synonyms: 3-oxoacyl-[acyl-carrier protein] reductase activity; 3-oxoacyl-ACP reductase activity
Parent terms: is a oxidoreductase activity, acting on the CH-OH group of donors, NAD or NADP as acceptor
